# Abnormal morphology of the limbic system

Organism: Homo sapiens
Source: Human Phenotype Ontology gene annotations

Any structural anomaly of the limbic system, a set of midline structures surrounding the brainstem of the mammalian brain, originally described anatomically, e.g., hippocampal formation, amygdala, hypothalamus, cingulate cortex. Although the original designation was anatomical, the limbic system has come to be associated with the system in the brain subserving emotional functions. As such, it is very poorly defined and doesn't correspond closely to the anatomical meaning any longer. [BirnLex].

Genes with this phenotype in their diseases (1):
- FGFR2 (fibroblast growth factor receptor 2): Apert syndrome (OMIM:101200)

Further genes annotated to more specific terms (53):
- COQ4 (coenzyme Q4)
- MACF1 (microtubule actin crosslinking factor 1)
- NTN1 (netrin 1)
- TUBA1A (tubulin alpha 1a)
- CRNKL1 (crooked neck pre-mRNA splicing factor 1)
- GRIN1 (glutamate ionotropic receptor NMDA type subunit 1)
- TUBB3 (tubulin beta 3 class III)
- GRM7 (glutamate metabotropic receptor 7)
- SCN2A (sodium voltage-gated channel alpha subunit 2)
- GABRA1 (gamma-aminobutyric acid type A receptor subunit alpha1)
- WSB2 (WD repeat and SOCS box containing 2)
- CNTN2 (contactin 2)
- SCN1B (sodium voltage-gated channel beta subunit 1)
- PPP2R5C (protein phosphatase 2 regulatory subunit B'gamma)
- MDGA2 (MAM domain containing glycosylphosphatidylinositol anchor 2)
- SCN1A (sodium voltage-gated channel alpha subunit 1)
- KDM4B (lysine demethylase 4B)
- CPA6 (carboxypeptidase A6)
- PCDH19 (protocadherin 19)
- BORCS5 (BLOC-1 related complex subunit 5)
- RNU4ATAC (RNA, U4atac small nuclear)
- SCN9A (sodium voltage-gated channel alpha subunit 9)
- DCC (DCC netrin 1 receptor)
- VPS51 (VPS51 subunit of GARP complex)
- SLC35A2 (solute carrier family 35 member A2)
- SLITRK2 (SLIT and NTRK like family member 2)
- BICRA (BRD4 interacting chromatin remodeling complex associated protein)
- TCF4 (transcription factor 4)
- FRYL (FRY like transcription coactivator)
- GABRG2 (gamma-aminobutyric acid type A receptor subunit gamma2)
- DNA2 (DNA replication helicase/nuclease 2)
- EML1 (EMAP like 1)
- CAMTA1 (calmodulin binding transcription activator 1)
- DPYSL5 (dihydropyrimidinase like 5)
- CLCN3 (Cl-/H+ antiporter 3)
- POU4F1 (POU class 4 homeobox 1)
- NR2F1 (nuclear receptor subfamily 2 group F member 1)
- CARS2 (cysteinyl-tRNA synthetase 2, mitochondrial)
- VAX1 (ventral anterior homeobox 1)
- DNAL4 (dynein axonemal light chain 4)
- ZEB2 (zinc finger E-box binding homeobox 2)
- ABCA7 (ATP binding cassette subfamily A member 7)
- RAD51 (RAD51 recombinase)
- STAMBP (STAM binding protein)
- ATP1A3 (ATPase Na+/K+ transporting subunit alpha 3)
- RNU4-2 (RNA, U4 small nuclear 2)
- KDM5A (lysine demethylase 5A)
- NDE1 (nudE neurodevelopment protein 1)
- RAP1B (RAP1B, member of RAS oncogene family)
- NEK1 (NIMA related kinase 1)
- MTHFD1 (methylenetetrahydrofolate dehydrogenase, cyclohydrolase and formyltetrahydrofolate synthetase 1)
- VPS13A (vacuolar protein sorting 13 homolog A)
- CEP85L (centrosomal protein 85L)

Identifier: HP:0007343
Synonyms: Limbic malformation
Parent terms: is a Abnormal forebrain morphology
Child terms with annotated genes: Abnormal hippocampus morphology (53); Abnormal amygdala morphology (1)
